advanced sleep phase syndrome 1
Homo sapiens, Rat Genome Database disease ontology annotations

An advanced sleep phase syndrome that has material basis in heterozygous mutation in the PER2 gene on chromosome 2q37.

Identifier: DOID:0110011
Synonyms: familial advanced sleep phase syndrome 1; FASPS1; PER2-RELATED CONDITION
Parent terms: is a advanced sleep phase syndrome
Evidence codes: EXP inferred from experiment; IAGP association of genotype and phenotype; ISS sequence or structural similarity

Genes annotated directly (3):
- PER2 (period circadian regulator 2): EXP from CTD; IAGP from ClinVar; IAGP from OMIM; 3 more
- PER3 (period circadian regulator 3): EXP from CTD
- CSNK1D (casein kinase 1 delta): EXP from CTD
